Organism: Mus musculus
Source: miEAA, NPInter mature

microRNAs (19):
- mmu-miR-106b-3p
- mmu-miR-1199-5p
- mmu-miR-134-5p
- mmu-miR-1839-3p
- mmu-miR-192-5p
- mmu-miR-215-5p
- mmu-miR-23a-3p
- mmu-miR-23b-3p
- mmu-miR-25-3p
- mmu-miR-295-3p
- mmu-miR-32-5p
- mmu-miR-363-3p
- mmu-miR-367-3p
- mmu-miR-370-3p
- mmu-miR-485-3p
- mmu-miR-742-3p
- mmu-miR-9-3p
- mmu-miR-92a-3p
- mmu-miR-92b-3p

microRNA set: Slc31a2
